nucleotide catabolic process
Danio rerio, Gene Ontology annotations

The chemical reactions and pathways resulting in the breakdown of nucleotides, any nucleoside that is esterified with (ortho)phosphate or an oligophosphate at any hydroxyl group on the glycose moiety; may be mono-, di- or triphosphate; this definition includes cyclic-nucleotides (nucleoside cyclic phosphates).

Identifier: GO:0009166
Synonyms: nucleotide breakdown; nucleotide catabolism; nucleotide degradation
Parent terms: is a nucleotide metabolic process; is a nucleoside phosphate catabolic process
Child terms with annotated genes: purine nucleotide catabolic process (38); pyrimidine nucleotide catabolic process (2); deoxyribonucleoside triphosphate catabolic process (5); cyclic nucleotide catabolic process (6); ribonucleotide catabolic process (33); diadenosine polyphosphate catabolic process (2); pyridine nucleotide catabolic process (25)
Aspect: biological process
Evidence codes: IEA electronic annotation

Genes annotated directly (2):
- upp1 (uridine phosphorylase 1): involved in, IEA
- nt5e (5'-nucleotidase, ecto (CD73)): involved in, IEA

Further genes annotated to more specific terms (44):
- adpgk2 (ADP-dependent glucokinase 2)
- aldob (aldolase, fructose-bisphosphate B)
- aldoca (aldolase, fructose-bisphosphate C, a)
- aldocb (aldolase, fructose-bisphosphate C, b)
- becn1 (beclin 1, autophagy related)
- cnp (2',3'-cyclic nucleotide 3' phosphodiesterase)
- dnph1 (2'-deoxynucleoside 5'-phosphate N-hydrolase 1)
- eno1a (enolase 1a, (alpha))
- eno4 (enolase 4)
- entpd4 (ectonucleoside triphosphate diphosphohydrolase 4)
- entpd5a (ectonucleoside triphosphate diphosphohydrolase 5a)
- gapdh (glyceraldehyde-3-phosphate dehydrogenase)
- gck (glucokinase (hexokinase 4))
- gpia (glucose-6-phosphate isomerase a)
- gpib (glucose-6-phosphate isomerase b)
- hkdc1 (hexokinase domain containing 1)
- insra (insulin receptor a)
- itpa (inosine triphosphatase (nucleoside triphosphate pyrophosphatase))
- nt5c2b (5'-nucleotidase, cytosolic IIb)
- nudt15 (nudix (nucleoside diphosphate linked moiety X)-type motif 15)
- nudt17 (nudix (nucleoside diphosphate linked moiety X)-type motif 17)
- nudt18 (nudix (nucleoside diphosphate linked moiety X)-type motif 18)
- nudt3b (nudix (nucleoside diphosphate linked moiety X)-type motif 3b)
- nudt4a (nudix (nucleoside diphosphate linked moiety X)-type motif 4a)
- pde2a (phosphodiesterase 2A)
- pde4a (phosphodiesterase 4A, cAMP-specific)
- pde4bb (phosphodiesterase 4B, cAMP-specific b)
- pde8b (phosphodiesterase 8B)
- pde9ac (phosphodiesterase 9ac)
- pfkla (phosphofructokinase, liver a)
- pfklb (phosphofructokinase, liver b)
- pfkmb (phosphofructokinase, muscle b)
- pfkpa (phosphofructokinase, platelet a)
- pfkpb (phosphofructokinase, platelet b)
- pgam1b (phosphoglycerate mutase 1b)
- pkma (pyruvate kinase M1/2a)
- pkmb (pyruvate kinase M1/2b)
- samhd1a (SAM domain and HD domain 1a)
- sarm1 (sterile alpha and TIR motif containing 1)
- si:ch73-236c18.8 (si:ch73-236c18.8)
- si:ch73-236c18.9 (si:ch73-236c18.9)
- si:dkey-219c10.4 (si:dkey-219c10.4)
- tpi1a (triosephosphate isomerase 1a)
- tpi1b (triosephosphate isomerase 1b)
